# MP_ABNORMAL_KIDNEY_CAPILLARY_MORPHOLOGY

Organism: Mus musculus
Source: MSigDB 2026.2.Mm, Mammalian Phenotype Ontology

any structural anomaly of the small branching blood vessels in the kidney that form a network between the arterioles and venules, where the exchange of water, oxygen, carbon dioxide, and other nutrient and waste chemical substances occurs between the blood and the surrounding tissues

Members (48):
- Nphs2 (nephrosis 2, podocin)
- Foxc2 (forkhead box C2)
- Notch2 (notch 2)
- Actn4 (actinin alpha 4)
- Bdkrb2 (bradykinin receptor, beta 2)
- Pdgfb (platelet derived growth factor subunit B)
- Asb4 (ankyrin repeat and SOCS box-containing 4)
- Arhgdia (Rho GDP dissociation inhibitor alpha)
- Plvap (plasmalemma vesicle associated protein)
- Nfe2l2 (nuclear factor, erythroid derived 2, like 2)
- C3 (complement component 3)
- Ins2 (insulin II)
- Myo1e (myosin IE)
- Fras1 (Fraser extracellular matrix complex subunit 1)
- Clu (clusterin)
- Traf3ip2 (TRAF3 interacting protein 2)
- Col4a1 (collagen, type IV, alpha 1)
- Col4a5 (collagen, type IV, alpha 5)
- Wt1 (WT1 transcription factor)
- Mgp (matrix Gla protein)
- Vegfa (vascular endothelial growth factor A)
- Rrm2b (ribonucleotide reductase M2 B (TP53 inducible))
- Apela (apelin receptor early endogenous ligand)
- Lmx1b (LIM homeobox transcription factor 1 beta)
- Mark2 (MAP/microtubule affinity regulating kinase 2)
- Fbln1 (fibulin 1)
- Tcf21 (transcription factor 21)
- Magi2 (membrane associated guanylate kinase, WW and PDZ domain containing 2)
- Pdgfrb (platelet derived growth factor receptor, beta polypeptide)
- Stox1 (storkhead box 1)
- Crim1 (cysteine rich transmembrane BMP regulator 1)
- Col4a3 (collagen, type IV, alpha 3)
- Bcam (basal cell adhesion molecule)
- Pkhd1 (polycystic kidney and hepatic disease 1)
- Lama5 (laminin, alpha 5)
- Cfh (complement component factor h)
- Emcn (endomucin)
- Fas (Fas cell surface death receptor)
- Pja2 (praja ring finger ubiquitin ligase 2)
- Bcl2 (B cell leukemia/lymphoma 2)
- Cd151 (CD151 antigen)
- Gdnf (glial cell line derived neurotrophic factor)
- Apoe (apolipoprotein E)
- Mpv17 (MpV17 mitochondrial inner membrane protein)
- Clic5 (chloride intracellular channel 5)
- Mocos (molybdenum cofactor sulfurase)
- Itga3 (integrin alpha 3)
- Nos3 (nitric oxide synthase 3, endothelial cell)

Exact source: MP:0011310
